Set: RBM42
Species: Homo sapiens
Database: Enrichr library BioPlex 2017
Set type: proteins that physically interact with the named protein or belong to its complex
Resource: http://bioplex.hms.harvard.edu/

Genes (45):
- ARIH1 (ariadne RBR E3 ubiquitin protein ligase 1)
- CAMK2B (calcium/calmodulin dependent protein kinase II beta)
- CAMK2D (calcium/calmodulin dependent protein kinase II delta)
- CAMK2G (calcium/calmodulin dependent protein kinase II gamma)
- CCDC60 (coiled-coil domain containing 60)
- FAM120A (family with sequence similarity 120 member A)
- FASTKD2 (FASTK mitochondrial RNA regulator 2)
- LSM5 (LSM5 homolog, U6 small nuclear RNA and mRNA degradation associated)
- MALSU1 (mitochondrial assembly of ribosomal large subunit 1)
- MRPS14 (mitochondrial ribosomal protein S14)
- MRPS2 (mitochondrial ribosomal protein S2)
- MRPS21 (mitochondrial ribosomal protein S21)
- MRPS24 (mitochondrial ribosomal protein S24)
- MRPS26 (mitochondrial ribosomal protein S26)
- MRPS31 (mitochondrial ribosomal protein S31)
- MRPS33 (mitochondrial ribosomal protein S33)
- MRPS35 (mitochondrial ribosomal protein S35)
- MRPS5 (mitochondrial ribosomal protein S5)
- MRPS7 (mitochondrial ribosomal protein S7)
- MRPS9 (mitochondrial ribosomal protein S9)
- MTERF3 (mitochondrial transcription termination factor 3)
- NADK (NAD kinase)
- NGRN (neugrin, neurite outgrowth associated)
- PRPF3 (pre-mRNA processing factor 3)
- PRPF6 (pre-mRNA processing factor 6)
- PTCD1 (pentatricopeptide repeat domain 1)
- PTCD3 (pentatricopeptide repeat domain 3)
- QKI (QKI, KH domain containing RNA binding)
- RAB11B (RAB11B, member RAS oncogene family)
- RAP1GDS1 (Rap1 GTPase-GDP dissociation stimulator 1)
- RBM45 (RNA binding motif protein 45)
- RCC1L (RCC1 like)
- RPS14 (ribosomal protein S14)
- RPUSD3 (RNA pseudouridine synthase D3)
- RPUSD4 (RNA pseudouridine synthase D4)
- SART1 (spliceosome associated factor 1, recruiter of U4/U6.U5 tri-snRNP)
- SLC33A1 (solute carrier family 33 member 1)
- SNRNP27 (small nuclear ribonucleoprotein U4/U6.U5 subunit 27)
- SNRPE (small nuclear ribonucleoprotein polypeptide E)
- SNRPG (small nuclear ribonucleoprotein polypeptide G)
- SNRPN (small nuclear ribonucleoprotein polypeptide N)
- SUPV3L1 (Suv3 like RNA helicase)
- TRUB2 (TruB pseudouridine synthase family member 2)
- YARS2 (tyrosyl-tRNA synthetase 2)
- ZNF280A (zinc finger protein 280A)
